Organism: Rattus norvegicus
Source: Gene Ontology annotations
Aspect: biological process
Evidence codes: ISO sequence orthology

Genes annotated directly (3):
- Ext1 (exostosin glycosyltransferase 1): acts upstream of or within, ISO
- Il31ra (interleukin 31 receptor A): acts upstream of or within, ISO
- Nkx6-3 (NK6 homeobox 3): acts upstream of or within, ISO

Further genes annotated to more specific terms (18):
Ascl1 Bmp2 Fgf2 Fgf8 Fgfr2 Foxa1 Gpat4 Insm1 Notch1 Prox1 Rara Rarb Rarg Rxra Tp63 Wdr77 Wnt4 Zfp800

GO term: glandular epithelial cell differentiation
The process in which a relatively unspecialized cell acquires specialized features of a glandular epithelial cell. A glandular epithelial cell is a columnar/cuboidal epithelial cell found in a two dimensional sheet with a free surface exposed to the lumen of a gland.
Identifier: GO:0002067
Parent terms: is a columnar/cuboidal epithelial cell differentiation
Child terms with annotated genes: glandular epithelial cell development (4); thyroid-stimulating hormone-secreting cell differentiation (4); secretory columnal luminar epithelial cell differentiation involved in prostate glandular acinus development (4); squamous basal epithelial stem cell differentiation involved in prostate gland acinus development (2); adrenal chromaffin cell differentiation (2); acinar cell differentiation (2)
